Organism: Xenopus tropicalis
Source: Alliance of Genome Resources disease annotations
Evidence codes: IEA electronic annotation

Associated genes (39):
- adm (adrenomedullin): marker via orthology, IEA based on ADM (Hsa)
- apoh (apolipoprotein H): implicated via orthology, IEA based on APOH (Hsa)
- azgp1 (provisional) (alpha-2-glycoprotein 1, zinc-binding (provisional)): implicated via orthology, IEA based on HFE (Hsa)
- cst8 (cystatin-C): marker via orthology, IEA based on CST3 (Hsa)
- fas (Fas cell surface death receptor): marker via orthology, IEA based on FAS (Hsa)
- il6 (interleukin 6): implicated via orthology, IEA based on IL6 (Hsa)
- lipc (lipase C, hepatic type): implicated via orthology, IEA based on LIPC (Hsa)
- LOC100490728 (major histocompatibility complex class I-related gene protein-like): implicated via orthology, IEA based on HFE (Hsa)
- LOC100498318 (cystatin-like): marker via orthology, IEA based on CST3 (Hsa)
- mbl2 (mannose binding lectin 2): implicated via orthology, IEA based on MBL2 (Hsa)
- mhc1-uaa (major histocompatibility complex, class I, UA alpha chain): implicated via orthology, IEA based on HFE (Hsa)
- mhc1-uba1.2 (major histocompatibility complex, class 1, UB alpha chain, subfamily 1, member 2): implicated via orthology, IEA based on HFE (Hsa)
- mhc1-uba12 (major histocompatibility complex, class 1, UB alpha chain, subfamily 12): implicated via orthology, IEA based on HFE (Hsa)
- mhc1-uba13 (major histocompatibility complex, class 1, UB alpha chain, subfamily 13, member 1): implicated via orthology, IEA based on HFE (Hsa)
- mhc1-uba13.2 (major histocompatibility complex, class 1, UB alpha chain, subfamily 13, member 2): implicated via orthology, IEA based on HFE (Hsa)
- mhc1-uba13.3 (major histocompatibility complex, class 1, UB alpha chain, subfamily 13, member 3): implicated via orthology, IEA based on HFE (Hsa)
- mhc1-uba13.4 (major histocompatibility complex, class 1, UB alpha chain, subfamily 13, member 4): implicated via orthology, IEA based on HFE (Hsa)
- mhc1-uba14 (major histocompatibility complex, class 1, UB alpha chain, subfamily 14): implicated via orthology, IEA based on HFE (Hsa)
- mhc1-uba15 (major histocompatibility complex, class 1, UB alpha chain, subfamily 15): implicated via orthology, IEA based on HFE (Hsa)
- mhc1-uba16 (major histocompatibility complex, class 1, UB alpha chain, subfamily 16, member 1): implicated via orthology, IEA based on HFE (Hsa)
- mhc1-uba16.2 (major histocompatibility complex, class 1, UB alpha chain, subfamily 16 member 2): implicated via orthology, IEA based on HFE (Hsa)
- mhc1-uba16.3 (major histocompatibility complex, class 1, UB alpha chain, subfamily 16, member 3): implicated via orthology, IEA based on HFE (Hsa)
- mhc1-uba2.2 (major histocompatibility complex, class 1, UB alpha chain, subfamily 2, member 2): implicated via orthology, IEA based on HFE (Hsa)
- mhc1-uba4 (major histocompatibility complex, class 1, UB alpha chain, subfamily 4): implicated via orthology, IEA based on HFE (Hsa)
- mhc1-uba5 (major histocompatibility complex, class 1, UB alpha chain, subfamily 5): implicated via orthology, IEA based on HFE (Hsa)
- mhc1-uba6 (major histocompatibility complex, class 1, UB alpha chain, subfamily 6, member 1): implicated via orthology, IEA based on HFE (Hsa)
- mhc1-uba7.2 (major histocompatibility complex, class 1, UB alpha chain, subfamily 7, member 2): implicated via orthology, IEA based on HFE (Hsa)
- mhc1-uba7.3 (major histocompatibility complex, class 1, UB alpha chain, subfamily 7, member 3): implicated via orthology, IEA based on HFE (Hsa)
- mhc1-uba7.4 (major histocompatibility complex, class 1, UB alpha chain, subfamily 7, member 4): implicated via orthology, IEA based on HFE (Hsa)
- mhc1-uba7.5 (major histocompatibility complex, class 1, UB alpha chain, subfamily 7, member 5): implicated via orthology, IEA based on HFE (Hsa)
- mhc1-uba7.6 (major histocompatibility complex, class 1, UB alpha chain, subfamily 7, member 6): implicated via orthology, IEA based on HFE (Hsa)
- mhc1-uca (major histocompatibility complex, class 1, UC alpha chain): implicated via orthology, IEA based on HFE (Hsa)
- mhc1-uda (major histocompatibility complex, class 1, UD alpha chain): implicated via orthology, IEA based on HFE (Hsa)
- mr1l (major histocompatibility complex, class I-related like): implicated via orthology, IEA based on HFE (Hsa)
- mstn (myostatin, gene 1): marker via orthology, IEA based on Mstn (Rno)
- mstn.2 (myostatin, gene 2): marker via orthology, IEA based on Mstn (Rno)
- sell (selectin L): implicated via orthology, IEA based on Sell (Rno)
- tnfrsf11b (tumor necrosis factor receptor superfamily member 11b): marker via orthology, IEA based on TNFRSF11B (Hsa)
- XB990108 (cystatin-like): marker via orthology, IEA based on CST3 (Hsa)

Further genes annotated to more specific terms (232):
tp73, LOC100487834, cfb, ptpn1, atm, cd34, mmp14, ngf, aoc3, hspa1b, serpinf1, a2m, itgb3, trpa1, hsp70, xrcc1, wfs1, gsr, edn1, adipoq, scn3a, pcna, kdrl, cfh, crb1,
keap1, igf1r, LOC100496716, hspa1a, timm44, thbs1, vcam1, vps26a, mhc1-uba16.4, mdm2, ptk2b, dab2ip, hras, LOC116406470, uts2, pik3r5, fn1, smad4, pten, f2, pik3ca, tp63, atg7, ccl5, vtn,
robo1, bdnf, nr3c1, mhc1-uba13.5, becn1, sod1, gc, cat, ifng, nutf2, map3k8, hspa8, il1b, tgfb1, faslg, sox18, bcor, mre11, col5a2, pik3cg, mespb, eng, cd40, LOC116407803, cdkal1,
aldh3b1, calu, bak1, insr, LOC100496615, bcl2, p2ry12, b2m, ucn, hspa2, fgf2, f13a1, ctss, il6r, sod2, cenpc, LOC105948230, epo, aqp4, pnkp, cldn1, gdf2, scn1a, vwf, glo1,
nppa, kcnj10, enpp2, ace, mmp2, clu, igfbp1, f3, tp53, ace2, lta, itgad, crhr1.2, gstt1, igf1, nos2, XB5802829, ep300, gpx1, crp.1, col6a3, cald1, ccn1, LOC101735096, scn2a,
fbn1, tnf, mespa, sod3, akt1, coro1c, atr, vegfb, ins, nfe2l2, retn.3, gapdh, mhc2-dab, mfn2, rbp4, npy, itga4, sgf29, hdac4, ppargc1a, bax, hspa1l, eln1, ireb2, fermt1,
plg, cxcl9, a2mb, LOC100494903, casp9, MGC89056, nos3, f5, il18, nos1, serpina3m, gh2, elovl4, apcs.2, fuca1, kdm1a, srsf6, gch1, LOC108644500, mhc1-uba2, hif1a, LOC100497496, serpine1, egfr, hnrnpk,
apob, angpt1, pdgfb, hgf, pdgfrb, apoe, sparc, apoa4, cxcl10, vdr, LOC101734425, proc, nrp1, LOC100494743, npr3, dll4, cd59, apcs.3, flt1, plat, pon2, npy5r, LOC105946938, cat.3, cat.2,
acvrl1, vegfa, mmp9.2, cd40lg, acp1, npy2r, mysm1, cyba, gstm1, svep1l, pdx1, il10, agt, ggt1, pparg, mthfr, LOC101734387, bmp10, f7, crp.2, plk4, slit2, kdr, ccn2, aoc2,
aqp1, cxcl12, casp3.2, akr1b1, itga2, ocln, stn1

Disease: peripheral vascular disease
A vascular disease that is characterized by obstruction of vessels not within the coronary, aortic arch vasculature, or brain.
Identifier: DOID:341
Synonyms: peripheral angiopathies; peripheral angiopathy; peripheral vascular diseases
Parent terms: is a vascular disease
Child terms with annotated genes: peripheral artery disease (11); Raynaud disease (7); diabetic angiopathy (202); telangiectasis (39); thromboangiitis obliterans (35); mesenteric vascular occlusion (3); retinal vascular occlusion (26); renal artery disease (4); phlebitis (2); erythromelalgia (3); priapism (3)
